GO term: stem cell division
Species: Canis lupus familiaris
Database: Gene Ontology annotations
Description: The self-renewing division of a stem cell. A stem cell is an undifferentiated cell, in the embryo or adult, that can undergo unlimited division and give rise to one or several different cell types.
Identifier: GO:0017145
Synonyms: stem cell renewal
Parent terms: is a cell division
Child terms with annotated genes: germ-line stem cell division (3); somatic stem cell division (3); asymmetric stem cell division (2)
Aspect: biological process
Evidence codes: IEA electronic annotation

Genes annotated directly (3):
- GNL3 (G protein nucleolar 3): involved in, IEA
- LIF (LIF interleukin 6 family cytokine): involved in, IEA
- WWTR1 (WW domain containing transcription regulator 1): involved in, IEA

Further genes annotated to more specific terms (6):
TDRD12, ING2, TGFB2, FUT9, POFUT3, STRA8
